GO term: endoplasmic reticulum organization
Species: Candida dubliniensis CD36
Database: Gene Ontology annotations
Description: A process that is carried out at the cellular level which results in the assembly, arrangement of constituent parts, or disassembly of the endoplasmic reticulum.
Identifier: GO:0007029
Synonyms: endoplasmic reticulum organisation; ER organisation
Parent terms: is a organelle organization; part of endomembrane system organization
Child terms with annotated genes: protein insertion into ER membrane (2); endoplasmic reticulum tubular network organization (3); endoplasmic reticulum membrane organization (2)
Aspect: biological process
Evidence codes: IEA electronic annotation

Genes annotated directly (1):
- SMP2 (phosphatidate phosphatase): acts upstream of or within, IEA

Further genes annotated to more specific terms (5):
- CD36_03960 (nucleoporin)
- CD36_84070 (uncharacterized protein)
- CD36_52030 (uncharacterized protein)
- CD36_61340 (uncharacterized protein)
- CD36_22340 (uncharacterized protein)
